chromosome separation
Escherichia coli K-12, Gene Ontology annotations

The cell cycle process in which paired chromosomes are detached from each other. Chromosome separation begins with the release of cohesin complexes from chromosomes; in budding yeast, this includes the cleavage of cohesin complexes along the chromosome arms, followed by the separation of the centromeric regions. Chromosome separation also includes formation of chromatid axes mediated by condensins, and ends with the disentangling of inter-sister catenation catalyzed by topoisomerase II (topo II).

Identifier: GO:0051304
Parent terms: is a cell cycle process; part of chromosome segregation
Aspect: biological process
Evidence codes: IMP mutant phenotype

Genes annotated directly (1):
- topB (DNA topoisomerase III): acts upstream of or within, IMP PMID:12509418; IMP PMID:23066834
